# HP_RECURRENT_HYPOGLYCEMIA

Organism: Homo sapiens
Source: MSigDB 2026.2.Hs, Human Phenotype Ontology

Recurrent hypoglycemia. Recurrent episodes of decreased concentration of glucose in the blood. [HPO_CONTRIBUTOR:gcarletti]

Members (24):
- BCS1L (BCS1 ubiquinol-cytochrome c reductase complex chaperone)
- KCNJ11 (potassium inwardly rectifying channel subfamily J member 11)
- NFKB2 (nuclear factor kappa B subunit 2)
- ALG12 (ALG12 alpha-1,6-mannosyltransferase)
- ROBO1 (roundabout guidance receptor 1)
- MEN1 (menin 1)
- UCP2 (uncoupling protein 2)
- PAK1 (p21 (RAC1) activated kinase 1)
- GCK (glucokinase)
- STAT6 (signal transducer and activator of transcription 6)
- INSR (insulin receptor)
- PCK1 (phosphoenolpyruvate carboxykinase 1)
- PHKB (phosphorylase kinase regulatory subunit beta)
- YY1 (YY1 transcription factor)
- PPP1R15B (protein phosphatase 1 regulatory subunit 15B)
- SLC22A5 (solute carrier family 22 member 5)
- HMGCL (3-hydroxy-3-methylglutaryl-CoA lyase)
- MRAP (melanocortin 2 receptor accessory protein)
- NAB2 (NGFI-A binding protein 2)
- MPV17 (mitochondrial inner membrane protein MPV17)
- MC2R (melanocortin 2 receptor)
- ACSL5 (acyl-CoA synthetase long chain family member 5)
- PCK2 (phosphoenolpyruvate carboxykinase 2, mitochondrial)
- TAFAZZIN (tafazzin, phospholipid-lysophospholipid transacylase)

Exact source: HP:0001988
